abnormal cardinal vein morphology
Mus musculus, Mouse Genome Informatics, Mammalian Phenotype annotations of single-gene genotypes

any structural anomaly of any of the four veins in the developing vertebrate embryo which run along each side of the vertebral column

Identifier: MP:0004783
Parent terms: is a abnormal vein development
Child terms with annotated genes: abnormal anterior cardinal vein morphology (11); abnormal posterior cardinal vein morphology (2); abnormal common cardinal vein morphology (3)

Genes whose perturbation gives this phenotype (19):
- Ptprb (protein tyrosine phosphatase receptor type B): Ptprb<tm1Gdy>/Ptprb<tm1Gdy> PMID:17360632
- Acvrl1 (activin A receptor, type II-like 1): Acvrl1<tm1Dyl>/Acvrl1<tm1Dyl> PMID:12941632
- Hdac7 (histone deacetylase 7): Hdac7<tm1Eno>/Hdac7<tm1Eno> PMID:16873063
- Efnb2 (ephrin B2): Efnb2<tm1And>/Efnb2<tm1And> PMID:9630219; Efnb2<tm1Kln>/Efnb2<tm1Kln> PMID:11163240
- Bmp10 (bone morphogenetic protein 10): Bmp10<tm1Shou>/Bmp10<tm1Shou> PMID:23812757
- Elp1 (elongator complex protein 1): Elp1<tm1Id>/Elp1<tm1Id> PMID:22046433; Elp1<tm1.1Id>/Elp1<tm1.1Id> PMID:22046433
- Dll4 (delta like canonical Notch ligand 4): Dll4<tm1Jrt>/Dll4<+> PMID:15466159; Dll4<tm1Nwg>/Dll4<+> PMID:15520367
- Pip5k1c (phosphatidylinositol-4-phosphate 5-kinase, type 1 gamma): Pip5k1c<Gt(XD096)Byg>/Pip5k1c<Gt(XD096)Byg> PMID:17609388
- Hspg2 (perlecan (heparan sulfate proteoglycan 2)): Hspg2<tm1Ref>/Hspg2<tm1Ref> PMID:12142349
- Kctd10 (potassium channel tetramerisation domain containing 10): Kctd10<tm1.2Zji>/Kctd10<tm1.2Zji> PMID:25401743
- Cxadr (coxsackie virus and adenovirus receptor): Cxadr<tm1Dvst>/Cxadr<tm1Dvst> PMID:16079292; Cxadr<tm1.1Mds>/Cxadr<tm1.1Mds> PMID:16543498
- Tll1 (tolloid-like): Tll1<tm1Dgr>/Tll1<tm1Dgr> PMID:10331975
- Dh (dominant hemimelia): Dh/Dh PMID:6067803; Dh/Dh<+> PMID:6067803
- Ccm2 (cerebral cavernous malformation 2): Ccm2<Gt(RRG051)Byg>/Ccm2<Gt(RRG051)Byg> PMID:19151727
- Furin (furin, paired basic amino acid cleaving enzyme): Furin<tm1Ajmr>/Furin<tm1Ajmr> PMID:9811571
- Wnk1 (WNK lysine deficient protein kinase 1): Wnk1<Gt(OST38262)Lex>/Wnk1<Gt(OST38262)Lex> PMID:19644017
- Myo18b (myosin XVIIIb): Myo18b<tm1Jyo>/Myo18b<tm1Jyo> PMID:18761673
- Hspb7 (heat shock protein family B (small) member 7): Hspb7<tm1.2Chen>/Hspb7<tm1.2Chen> PMID:29078393
- Braf (B-Raf proto-oncogene, serine/threonine kinase): Braf<tm1Zim>/Braf<tm1Zim> PMID:9207797

Further genes annotated to more specific terms (10):
Ephb4, Flt4, Gli3, Hacd2, Mycn, Nr2f2, Pik3ca, Rbpj, Tbx18, Wasf2
